# rasagiline

Organism: Homo sapiens
Source: Probes & Drugs

Targets (9):
- ACHE (acetylcholinesterase (Yt blood group)): biochemical pActivity 7.72
- ADRA1A (adrenoceptor alpha 1A): biochemical pActivity 4.7
- ADRA2B (adrenoceptor alpha 2B): biochemical pActivity 5.06
- ADRA2C (adrenoceptor alpha 2C): biochemical pActivity 4.68
- BCHE (butyrylcholinesterase): biochemical pActivity 5.32
- BCL2 (BCL2 apoptosis regulator): activator
- HTR6 (5-hydroxytryptamine receptor 6): cellular pActivity 8.85
- MAOA (monoamine oxidase A): covalent; biochemical pActivity 5.01; cellular pActivity 5.67
- MAOB (monoamine oxidase B): inhibitor; covalent; biochemical pActivity 7.85; cellular pActivity 7.34; drug target
